Gene list: ETV1
Species: Homo sapiens
Database: Harmonizome dataset JASPAR Predicted Human Transcription Factor Targets 2025
Description: ets variant 1. This gene encodes a member of the ETS (E twenty-six) family of transcription factors. The ETS proteins regulate many target genes that modulate biological processes like cell growth, angiogenesis, migration, proliferation and differentiation. All ETS proteins contain an ETS DNA-binding domain that binds to DNA sequences containing the consensus 5'-CGGA[AT]-3'. The protein encoded by this gene contains a conserved short acidic transactivation domain (TAD) in the N-terminal region, in addition to the ETS DNA-binding domain in the C-terminal region. This gene is involved in chromosomal translocations, which result in multiple fusion proteins including EWS-ETV1 in Erwing sarcoma and at least 10 ETV1 partners (see PMID: 19657377, Table 1) in prostate cancer. In addition to chromosomal rearrangement, this gene is overexpressed in prostate cancer, melanoma and gastrointestinal stromal tumor. Multiple alternatively spliced transcript variants encoding different isoforms have been identified. [provided by RefSeq, Aug 2011] (NCBI Entrez Gene Database, 2115)
Link: https://ncbi.nlm.nih.gov/gene/2115
Set type: transcription factor
Association: target gene-transcription factor associations predicted using known transcription factor binding site motifs
Measurement: association by computational motif search

Genes (2500):
H4C15, NME8, SERPINF2, SLC39A13-AS1, ISY1-RAB43, ASPHD2, ZP4, H3C7, NANOS2, AZIN2, KRTAP29-1, HCAR2, HCAR3, GPR152, FAM110A, CABP4, CCDC137, SELENOP, OR1D5, MAGEB17, KRTAP5-11, LGALS12, SLC16A9, KRTAP11-1, KRTAP23-1,
CT45A8, PRDX5, RNFT2, BCHE, OR6S1, MPG, CFAP73, KRTAP16-1, OXLD1, P2RY8, LOC124905743, CEACAM21, IL37, NDUFV2, DMTF1, NANOS3, HLA-F, PPAN-P2RY11, FCRL1, DMAP1, SIGLEC15, BLM, FGF1, MT1G, RNASE3,
OR2M7, AGGF1, SLC38A1, DNAJB8, FIP1L1, MRPS21, GTF2IRD2B, GIMAP2, KCTD18, TSPY10, SLC38A5, TGFBR1, SENP8, SLPI, TRNT1, SPRING1, GYPE, PRR23D2, PTP4A1, SART3, ZNF547, FTHL17, GPR146, PLEKHG7, ICAM3,
CHGA, ZNF83, IVL, MAPRE2, KRTAP4-3, CSF2, NCK2, ZNF646, ZNF668, RNASE2, PIK3C3, REXO2, LINC02762, LGALS7B, OR10G6, BCR, ALG10B, DCTN5, PALB2, OR51V1, PTPRC, TSPAN18, MTMR9, GHDC, CNPY2,
FA2H, FASN, OR2A4, HPCA, ATP13A1, LINC02893, BAAT, OR2AE1, IQCF2, GNB3, OR10AD1, LGALS9C, TXN2, ACSM4, LMNB2, SPRR2F, POTEF, ANKRD66, SERPINE1, AK2, PINX1, GPX1, POC1B-GALNT4, OR52B2, CACNA2D4,
KLC3, PFKFB2, TGIF2LY, TGIF2LX, CENPS-CORT, SLC1A3, OR6K2, TNIP1, SEMA6D, SMIM20, KCND1, POLR3G, GHRL, VCY1B, LGALS3, IL5, CCNB3, SMNDC1, LRRC55, IL5RA, IREB2, NAT8, OR52B4, CD200R1, TBATA,
ALAS2, OR52I1, CD163L1, PICALM, CFI, NPY4R2, RTF1, MXD1, ZPLD1, RTRAF, PDE8B, GPRC5D, SULT1C4, NAA60, CD207, ZSCAN10, EPS8L2, NDUFA2, OR10S1, SLC48A1, RNASE6, TMEM161B, SCARB2, ARHGAP31, VIPAS39,
LRIT2, GLRX3, COMMD3-BMI1, ATP2B4, PPBP, NUDT19, MINDY4, TSBP1, PTGES, OGFOD1, OR13J1, PARP8, ARL16, HGS, CUL1, ACR, HMGXB3, KBTBD8, TAAR5, PLD4, THOC3, LCE3E, ST6GALNAC1, HERC2, CHCHD2,
MTMR2, CYP7B1, NEDD9, GDF6, ERMARD, CD6, SEC24C, ANKRD45, ZP2, SMIM35, PRICKLE1, DEF6, LCN9, STRC, KRT7, SPRR2A, GCSAM, FPR3, RSL24D1, DNAJC5, CNRIP1, NDUFAB1, SND1, SELENOS, DERL3,
SERINC5, POLR3GL, ANKRD34A, MAGEB6, LRP1B, INTS9, LILRA6, HNF1A, MTNAP1, MMP25, AREG, PARS2, CST11, OR10W1, HSD3B1, MC2R, POLR1B, EPGN, EGFL7, MPLKIP, HMGCL, PSG4, GRIK5, COG4, METTL21C,
SIRPB1, SETD7, PTAFR, PRAMEF4, MRGPRD, N4BP1, PXDN, FYCO1, SPRY4, GTF2A2, VAV1, SLURP2, SOWAHC, SEPTIN10, MRPL30, DSPP, GOSR1, POLR1D, ZNF780A, MBD4, ZNF14, SCGB2A2, TICAM1, CNOT10, THBD,
PATE2, CAV2, NAIP, LPIN3, CRLF2, OR13C3, ZSCAN18, SLC44A3, INCA1, GPR83, DUSP11, VDAC2, SOAT2, KRTAP10-6, PPP2R3B, CFAP57, COL13A1, AVPR1B, CRYBB3, TARS1, SIRPD, CDY1, CDY2A, ZNF727, TBC1D31,
ZNF479, ZNHIT1, ATP6V0B, GRPEL2, FRMD4A, HLA-DOB, MPZ, ITM2C, C5AR2, RAB43, HNRNPH2, CT45A7, HSP90AB1, LY6G6F, SP8, PHB2, EMG1, NPPC, POLR3C, SLC39A1, S100A9, SIRT1, CCDC171, ERC2, ZFP91,
CSF2RA, VWA2, OR5F1, STEAP4, FAM110B, SERPINA12, ARPP19, GARNL3, ADAT2, PEX3, TRIM26, NHLRC1, GPR42, P2RX1, CLEC4A, BBIP1, H2BC4, ALDOB, ITGB3BP, DRD2, AGAP6, UMAD1, FKTN, BYSL, COLEC12,
BTN2A2, SLC38A3, CTSS, PROSER3, HSPB6, SPINK7, CTU1, SCYGR10, KRT31, GKN1, PNKD, ENDOU, TOGARAM1, ZNF518B, HPGDS, OR9Q2, PSME3, OR5M8, KCNG4, XKR7, DHX8, RHOQ, PILRB, RIMBP2, RAPGEF6,
SF3B4, AMOT, KRTAP13-2, STEAP1B, CXCL10, GRIA4, DHX29, SNPH, TTR, ATP5ME, ACTRT1, GATM, AFG2B, STOML3, DDX18, PLPP6, MXRA8, VAMP7, CFP, MRGPRG, TREML2, SIGLEC12, COQ8A, GPR31, SLC16A3,
PITRM1, CLN3, KLHL34, RAB32, MARVELD1, LY96, PLEK2, TMEM107, PKMYT1, MYOZ1, CORO1B, RPL13A, GLB1L3, SH3BGRL, TMC8, OSBPL6, OR4F17, DEFB1, OPA3, SAMD15, CCL23, CRYZ, TYW3, APOBR, MOGAT2,
TPM4, RAPGEF5, DOK3, ZNF559, RINL, SPATA17, FAM24B, SPRR2B, H2AC11, ZNF593, ZFP3, GDPD3, TPTE2, MS4A7, MS4A14, ZFPM2, TRMT2B, MRPS34, PLEKHS1, LEPROT, FAM90A23, MON2, MPZL3, CAPN13, DDOST,
VAT1L, TMEM69, CCR7, C1QTNF8, CYGB, HLA-DOA, ACSL4, BCL2L15, BIN3, RHOG, OR6C2, EBF4, TSPO2, SLC19A2, COMMD8, KLRB1, E2F4, RPL38, CCNB1IP1, ARHGAP11A-SCG5, SPNS3, R3HDM4, FAM177B, ARSL, GPBAR1,
TYROBP, SPATA24, DYNLT2, XAGE1A, PRKD2, AKT1S1, SLFN12, SIRT7, CSF3R, DGKA, SEMA3E, LIME1, ASXL1, ARMC3, PPIL3, HERC4, SLC31A1, RFPL4B, OR10G2, OR4C12, WDR5B, RBM25, LEMD2, TAF2, VSIG10L,
MYH11, COX5B, WFDC9, RCSD1, DUSP12, HOOK3, TSPAN10, TAS1R2, UQCR10, PSMD13, SCG3, REEP2, FAM90A17, FAM90A16, FAM90A9, FAM90A15, FAM90A20, FAM90A5, FAM90A13, FAM90A8, FAM90A18, FAM90A14, FAM90A3, RPP21, CDH11,
ZNF763, OR52A1, NMBR, VTA1, PTGR1, GXYLT1, RERG, CKS1B, LCN1, MYO10, MRAP2, HS6ST2, USP4, SLAMF8, SLC13A1, CCDC32, CC2D2A, HMBOX1, OR6T1, BTN3A1, APOBEC3D, TTL, SYNGAP1, IL27, NUDT22,
TRAF5, LRRC49, SLC25A35, CBY3, CACNA1S, OR6K6, CXCL8, FAM120AOS, SPAST, ALKBH8, HDGF, NDC1, ANP32D, EPCAM, ZNF611, DGAT2L6, ABCB1, FHL5, KRTAP10-5, ARL6, RBM17, COMMD2, TSC22D2, RBP5, GJA10,
TFPI2, ARHGAP5, SLC7A6, PSMD7, LCE3D, SLC23A1, KRT38, KLK10, TRMT112, ADSL, CYP4B1, ARID4A, MRPS31, PLEKHA3, SERPINA2, DLK1, FEM1C, TANK, OR8G5, PMEPA1, ROBO4, MROH7, FLII, STX16, NTAN1,
AKAP9, LHX8, ECRG4, ADSS2, BAG2, PSG6, TNNI3, CRY2, DMRT1, TNFRSF1A, RWDD2B, HCCS, TTC36, SIRPG, DMPK, PIGU, NFILZ, CHI3L2, CD33, SLC43A3, CD180, FEN1, COPS3, CPXM2, SEMA4A,
GBA3, TG, SUMO4, OPCML, SERAC1, CLTC, OR2AG2, S100A8, GHSR, OTULIN-DT, TUBGCP6, CLEC12A, CPAP, TBC1D3I, MFSD6L, TTLL13, AHNAK, SEMA6C, PARP10, DNAJB1, CYBRD1, TNPO1, EIF1AD, PGAP1, GPR149,
CST9L, STK4, MAGEB5, SEC24A, CCDC149, SMIM26, WDR1, CAPN8, TACC1, CMBL, PGM2L1, LACTBL1, RGL4, FCGR2C, OR51B2, TESK2, CD93, KPNA7, RUFY4, PTPN4, VPS52, RPS18, FANCC, TCEAL6, CA4,
DKK2, IBTK, LMAN1L, EXOC3L1, ISLR, MAGEC1, SLC37A1, MSRB2, PHLDB3, DCC, UBE2Q2, XDH, NFIB, MVP, C1GALT1C1, PTRH2, BOD1L1, MDN1, IRAK1, SDE2, CD2BP2, MLST8, KLHL10, CCNT2, ZNF334,
UBE2D2, WNT10A, POF1B, GSTT2, RPLP0, NUP155, MST1R, KRTAP4-11, FILIP1, METTL6, PPIH, SERPINA9, KLKB1, KRTAP6-2, ASRGL1, MRPS18C, GCGR, TMED8, CHST9, FGF13, MED20, MEIS2, NEK2, BLTP1, NSUN7,
CCP110, ARHGAP4, ZNF510, MARK2, OR2T27, NDEL1, SLC39A2, CELSR2, LRAT, FAM246C, VPS13C, PRAMEF11, KTI12, SNRPE, RIPOR2, GCA, MAGEH1, CHERP, FAM53C, KCNK15, NLRP1, LZTS1, CCL17, INSRR, SH2D1B,
HAPLN4, CYP8B1, FPGT-TNNI3K, ZNF286A, OSGIN1, ZNF3, DDX55, LRRFIP2, LCTL, MAP1S, TRAPPC1, CNTROB, TELO2, BLVRA, ZNF518A, TAF6L, COX10, SAXO1, RRAGA, TMEM222, CLEC1B, RNF115, CIROZ, TARM1, GCNT7,
IFITM1, MAP3K5, SPINT4, CNTRL, TMEM186, LPXN, KRTCAP2, TAF1L, DOCK5, ORC6, OR10A2, MBNL1, ZCCHC9, LSMEM1, NECAP1, PDCD4, NAV1, CEPT1, SHOC2, OR13C9, SLC7A13, PRKCSH, ATP5PD, CD83, NKAIN1,
UTP15, ANKRA2, SPATA16, MGST1, AIF1, DDX25, PUS3, SLC25A47, PEMT, RP1L1, SUDS3, OR13C2, SLCO4C1, SLC10A2, TGM3, SSR3, WIPF2, ISL1, DGCR6L, PNLIPRP1, ZMYND11, PGM1, PPP4R3B, GGNBP2, LRRC2,
MNDA, WFDC10A, PLSCR2, TMEM123, TTLL10, GFM1, OR5B17, ZNF354A, ZC3H11B, PRSS3, VSTM1, PAK1IP1, OR52K1, ZNF483, HIPK1, NBPF19, YIPF6, SLC29A4, CEP128, FDX2, MTREX, DGKH, TIRAP, CENPVL2, CSF1,
LCE2A, FBF1, ACADM, PDSS2, GSTA3, DOCK3, IL6, VPS35, SLAMF1, CCDC190, UXT, SERTM1, PPY, MRPL33, TAS2R41, CAMK2A, POP5, OR6C76, FGF17, ZNF280C, MED27, PHOX2A, FCGR2A, DDX20, KRTAP4-12,
CCDC179, STPG2, SMTNL1, SGK3, RPS5, TC2N, CNPY4, NAA15, AKR1B10, TIPE2, KRTAP20-1, ABCA4, B4GALT5, DRAM2, DBR1, RASSF3, NTPCR, MTX2, NBR1, MYH7, CADM4, PPDPFL, ANGPTL4, AARD, PRSS58,
S100A7, HHIPL2, ISG20L2, GABRG1, OAZ1, JSRP1, CCDC88B, RPS6KC1, SAR1B, OR6A2, GSTK1, OR8K5, BCL2L11, OR2W1, SLC35F5, ZNF212, OR6X1, OR51A7, ROCK2, MANBA, PRDM11, RNF144B, BPNT1, PLPPR1, LSR,
ZNF574, H2AC4, CPHXL, TMEM35A, CWF19L1, OR4D9, TLR4, SLC6A1, OR1S2, STRIP1, OR5I1, APOC1, OR10P1, ACAP1, ELOF1, DPH6, TSHZ3, CCDC70, YIPF7, RD3, AGAP3, USF1, SKI, KRTAP5-1, MGAT4A,
OR1D2, ZNF597, HSD17B3, APPBP2, NEGR1, C2CD4A, OR51M1, RNASE11, WFS1, KRTAP17-1, VSIG1, USP7, SEC23B, CRX, DYNLRB2, NEURL1, DCLRE1B, TTF2, MECP2, H2BC12, CSRP1, MARK1, ZNF835, SLC67A1, SLC43A1,
SERPINA1, FCGR3B, ATP2A1, ANKRD37, GZF1, EPB41, SESN2, REPIN1, SERPINI2, SNRPA, LRP10, IPO7, RGSL1, HNMT, ZNF660, PTH2R, KRT15, HSD11B2, LCK, DUSP13B, NUDT21, PLPP5, ACTR1B, PRRG2, MKRN3,
DOHH, MSX1, GPN2, DUSP19, VWA7, AP4E1, PLA1A, TM4SF5, HSPA12B, PLA2G2A, SKAP1, PRR32, OR2T10, CD109, PUS7L, ZNF101, TREML1, RALGAPA2, IGFN1, AHSA1, PRMT8, SAMD11, LDB2, ACCSL, TNK1,
ENO4, DEPDC1B, C3AR1, CDK5, COMMD3, GPBP1L1, FAM90A7, FAM90A12, FAM90A11, FAM90A24, FAM90A22, TCIM, ZNF284, TUBG1, MILR1, SH3BGRL3, ACOT13, TDP2, TIMM50, CD209, HSD17B8, MDH2, EIPR1, CCDC8, ARHGAP11B,
MTPN, CHRDL2, RCOR2, AQP12B, KMO, UBXN11, NSUN6, ARL5B, MPPED2, NR1D1, CD247, ZDHHC13, CCDC15, DCAF12, IKBKB, MRM1, ANKRD44, PRMT6, FBXO28, PPP1R2, ARMCX4, TAF1A, RAB27B, OR11H2, AVIL,
CDC42BPG, ZNF679, PDAP1, SOCS4, UQCRFS1, EIF3J, GGTLC2, OR10A6, LYN, LILRB4, IL10, ZNF654, ARRDC2, CYP3A43, NCF4, TRAPPC4, RPS25, MINDY3, TNN, ZFPM1, GPR55, ITPR3, PRSS48, CD70, HIF1AN,
CD1B, HYAL2, ZNF596, ZSCAN5C, PRB2, ZNF396, SMIM33, GJA5, AIG1, ERCC5, SAMD13, OCSTAMP, NUP58, VCF1, ZNF672, CXCR3, TBCK, C8G, FBXW5, CNOT6, SIRT3, PCP4L1, IST1, GAS2, TYSND1,
FBXL17, GARIN5B, NIFK, SYNPO2, MOGAT3, ACTG2, SLC37A2, RFXAP, ACTR2, NANOGNB, SOCS5, HMGCR, PIBF1, ATL1, RELCH, COLQ, RGL2, CCL5, GFRA2, NEK6, PLAT, GOSR2, S100A10, FNDC5, CD79A,
RBMXL2, P2RY2, GJC3, RCE1, AK1, GAL3ST1, GPR135, RNASE7, RPS6KA4, PSD4, ASH2L, VGLL4, KCNJ6, IRS4, IL12RB1, SFT2D1, CTBS, CEP83, MORN1, ZNF561, LCE3B, LIMD1, OR5AP2, MSN, STARD4,
OR7A17, CFC1, RNASEH2C, TBC1D7, PAPOLA, KNOP1, LIX1, MYO1E, LNX2, LRRCC1, SFRP2, TEKT4, MOCOS, SLC17A4, FSBP, ZNF467, PEAK3, SLC25A2, UTF1, PLGLB2, ACSS2, SLC34A1, NUMB, PLA2G3, KRTAP10-1,
CHST3, MED14, H2BN1, SELENOM, HHATL, PPIB, ANAPC16, GRIP2, SACK1C, SPAAR, RAB3GAP2, ZNF358, TSTD1, TMEM47, KCNMB1, LCA5L, FAM236C, FKBP15, PRR27, GEMIN4, UBQLNL, ERICH2, RRS1, SRRM5, KRTAP12-1,
TRABD, CBLN2, ZNF564, SNX21, TNNC2, TVP23C-CDRT4, ZKSCAN2, DSCAML1, KLF18, PAG1, NIBAN3, USPL1, RPTN, TM6SF1, RNF128, KRTAP3-2, TOM1L1, CASP4, ERVK3-1, MRPL13, PDE8A, OR5P2, AKAP17A, PCDHB16, ACACB,
DCAF11, WDR64, FPR2, HTRA2, BRINP3, SPATA31D4, SPATA31D3, LYPLA2, TINAG, TMEM121, PGM5, ADGRG5, PIK3CG, KRTAP26-1, TRIM5, OR56A3, ENG, HERC3, ZNF883, DEFB4A, ZNF669, OR8J3, BTG1, PTPN12, CTAGE8,
USP6NL, PTPRA, LRRC27, SPMIP1, TTC29, TRAM1L1, KLHL28, GRPEL1, COQ10B, CYSLTR1, ASB7, KIF26B, IRAG1, PLCB2, ZNF69, PNPLA7, ARPC1B, NCKAP1L, GCLC, ZNF527, TMEM45B, TMCO1, RAB5C, FUT3, BEX4,
HMG20B, TRPM8, CD40LG, LIPM, DAO, RNF224, NFX1, ZNF367, KCNF1, PIP5K1C, NXN, RPL6, PRAG1, NCLN, RTP3, CYP4F11, DNAAF5, KRT81, NXNL2, LIN7C, GNG11, ADAMTS4, NRAS, SPRY3, NFKBID,
LIPT2-AS1, LTA4H, KBTBD11, DUSP22, ARIH2, PGF, TMEM212, RABEPK, TAF7, ANAPC10, FGL2, TNFRSF10B, FAM81A, LRRC63, PSMA6, TOX4, OR1K1, CD79B, FBXL22, CALHM1, TGM2, OR1E2, LAMP5, RDH16, KRTAP10-11,
INTS5, KRTAP20-2, MYH16, DGCR2, TIMELESS, SULT1A1, ADAT3, SCAMP4, METTL14, GPRASP2, SRSF5, GIMAP5, MT1A, MYH15, ASTN1, POLK, HPX, ABCG2, ASPSCR1, WDR45B, TRAPPC14, SSC4D, RBBP5, PLEKHA1, TMEM203,
TRIM7, KRTAP4-4, ZNF488, EHD1, RFX4, GABPB1, SOS1, SLC26A7, NME1-NME2, RNF141, CREB3L4, MESP2, SLC8A2, ZNF490, SPAG11A, MALSU1, SNORC, SMIM29, ZNF420, SNAI3, GZMH, CUTA, KRTAP3-3, KIF9, PRKAG3,
PRR14, AGTRAP, OTOP1, FBXO4, SPATA1, MPHOSPH9, OR9A2, CXCR2, GCLM, KNDC1, EIF5B, S100A14, GPR39, ADGRF1, ARHGEF1, KLHL3, EFCAB5, ADIRF, PRPF8, SPATA12, CCT3, KCNK16, ZNF48, EIF4A1, ZNF266,
ZNHIT3, TMEM35B, PCDHA4, DPYSL4, ZKSCAN5, PSME1, LAMB3, TRIM11, HNRNPCL1, RNF150, IFI6, ZNF852, NID1, RPL22, OR5AU1, H1-7, LAMTOR1, KCNH8, DHX34, BCAS2, PRR29, KALRN, KIF3B, PRSS27, SPACA3,
PEX2, TMC3, IL18BP, RSPH1, FAIM2, APOA2, KRTAP10-8, SYNDIG1L, OR2J3, CYP4Z1, TBXT, CFAP298, CFAP298-TCP10L, NT5C3B, CKS2, YY1, CIRBP, HTR3C, CDH15, ACOT9, KRABD1, ADORA1, DCAF4L2, HSD17B14, SF3B3,
PARVG, TMEM258, OR8G1, PTP4A2, GPD2, MT1HL1, LMNTD1, MTNR1A, PLAC8, TAFAZZIN, GSPT2, CLDN1, CLDN16, ZFAND3, NBDY, LVRN, RHBDL2, IZUMO1, IBSP, NRL, GOT1L1, KLHL8, RTL8B, CPA5, AGO2,
CCL19, ZNF384, ZKSCAN8, TP53, RNF139, CIB2, IDH3A, OR5J2, ZNF593OS, ZNF223, NEK10, NCOA4, DSCC1, IL7, TIGD2, FAM13A, SCRN3, CIRSR, GLIPR1, RTF2, KRTAP12-2, SNX20, GPR162, SH3D19, PDGFC,
ATP6V0A2, RHPN1, AAAS, AK3, VIPR1, CACNA1E, KAZN, LLGL1, AAR2, GABBR1, EPX, TMEM276-ZFTRAF1, SMIM38, PEA15, DDRGK1, NKAP, PSMF1, OLFML1, ATOH7, ZNF180, TMEM176B, ZNF837, CRNN, PLIN4, ACP7,
EXOC7, FMO3, SLC25A17, DEK, NBPF6, SRGAP2B, SDR42E1, SNX6, GAMT, UEVLD, MISFA, TAS2R43, PCSK5, GTF2H5, ERLEC1, TIAM1, FCGR2B, OR13C4, BEST4, MROH5, MDH1B, FASTKD2, ENPP7, TSNARE1, ZNF560,
CCL24, SHISAL2A, RIBC2, SMC1B, CMTM7, CDH4, SLC25A11, COG3, CHAD, KRTAP21-1, MFAP1, AMIGO1, OPN1SW, KIZ, DNASE1L3, NRDE2, MRPL12, OR13F1, ADGRG4, SCRN1, ACAD10, C6orf89, FOXA1, RORA, CHAMP1,
ANLN, PLPPR3, EYA1, RGS14, SLC25A34, SRR, BTBD10, CH25H, SHC1, ARHGAP6, CENPW, ULK1, CLDN22, GPC2, STAG3, ICAM2, HEATR3, USP47, MAGOHB, PIANP, SLC49A3, LTBP1, COPG1, DYRK2, ZBED1,
DHRSX, CPA4, DHX38, PGLS, GOLGA6L6, GOLGA6L24, GOLGA6L26, BNC2, IL17C, PCDHA7, CD300LF, PCDH20, RGS12, CSTA, SMIM10L2B, RANBP3, SPAM1, OR5T3, RPL17-C18orf32, TFAP2E, TEX12, ZNF354C, CALM1, EXOC5, ISCU,
SPTY2D1, MAF1, PBXIP1, RPLP2, AGRP, CTXN2, ADAP2, MATR3, MYPN, CSN1S1, DNAJC25, DNAJC25-GNG10, CPAMD8, KRTAP5-7, ACOX1, TEN1, BMP4, RIC8A, BET1L, NT5M, ACOD1, NYX, DEPDC5, SLA2, CD82,
TDP1, ODAPH, RGPD6, CDH24, TTC14, TMEM102, CPA2, CD1C, ALG6, FAM133A, GPR119, DCHS2, KCNC1, HNRNPCL4, HEPACAM2, ADA2, SEPSECS, NMUR2, RILPL2, HPCAL1, OR1G1, OR51G1, OR6C4, TCP11X1, NAA11,
CHST5, WWC1, PRPF6, LYPD4, XYLB, CDCA5, UBA6, ZNF366, CLIC1, CPT1B, DMRTC1, TMOD3, AMMECR1, GNG5B, MRPS35, UGGT1, UGT3A1, ZC2HC1A, EYA3, VAMP5, CDK12, UTP14A, OR6B2, SFRP4, ABCG1,
NANOGP8, MEAK7, RNPEP, SLC35B1, PUDP, PDIA4, DAAM1, TRIM3, MYL3, NCBP2, NCBP2AS2, YJU2, PRR16, NIM1K, SLC18A1, OR8B3, CDK15, CDH17, ZYG11B, POU2AF2, MFNG, RPS6, KRTAP5-10, ACP4, ZNF213,
KCNMB3, SLC22A11, KLHL18, KRTAP13-3, FREM2, CHCHD4, TMEM43, TMEM198, KCNRG, PLCE1, MEIS1, AFTPH, YY1AP1, UGGT2, HECA, SH2D2A, VCAN, ACSM2B, SYT12, CLDN18, R3HDML, USB1, GIPC1, MAS1L, PAM16,
BLOC1S5, PHOX2B, SPATA31G1, OR52K2, SCO2, APBB1IP, PTPN9, ZNF641, ST8SIA1, TLE3, H2AB1, H2AB2, RNF5, ASAH2B, CENPVL3, DIPK2B, UMPS, CLEC4E, LOX, LAPTM4B, CCDC12, PRR5, ASB5, SLAMF6, B3GNT6,
DNAJC19, FCER2, MAG, CRADD, OVCH1, PLEKHG4, TTC7A, EIF2B2, REM2, APELA, HES3, SCYGR7, AOC3, MYADM, MUC6, DNAJC13, PRPF18, AKR7A3, SCAF1, FKBP2, FPGT, SLC24A5, SPTB, FAT2, AHCYL2,
PCDHAC1, NAA10, NPY, GDE1, MUL1, CKMT2, HEXA, CASQ2, FBRS, ARMCX1, TNF, MMP9, CCDC34, FXR1, ARF3, AKAIN1, DNAH17, RPIA, EIF2AK3, RYBP, FASTKD5, EBF2, DIDO1, PCNX4, TSPAN3,
ANO5, NLRP2B, SLC12A8, GPA33, HKDC1, PEBP1, DPM3, TENM3, GUCA1ANB-GUCA1A, MICU1, OR5D13, SNRNP27, SLC35E1, SH3RF2, KRTAP13-4, FOXD4L1, LYAR, ZBTB49, HELZ2, MSTO1, SLC25A32, COA1, OR11L1, AGXT2, CXCL13,
C4BPA, CDK16, PANK2, NOL10, VCAM1, PLPPR2, MIURF, PDHA2, COX8C, TP63, BIK, SELENON, OR10V1, KIF14, SPEM1, AGTR2, ESRRB, BZW1, PLCG1, SDF2, STXBP1, NCEH1, NRIP2, TYRO3, CD1D,
CEP164, CNBD1, CHRFAM7A, RNASE4, AMBRA1, CDK13, XPO7, SUCLG1, POLR2K, HLA-DRB1, ZNF160, LCE2D, PIK3R4, RNF43, CREB3L2, SEC63, SLC22A4, DDX27, SDR9C7, RNF225, B4GALNT4, BMP15, KRT25, ZDHHC15, TUBA3D,
RXFP3, GLTP, NECTIN3, RAD50, CELA2B, SDR42E2, PSMG3, C1QTNF1, KRTAP4-2, NADSYN1, DHCR7, BLID, TAF11L7, RTN4R, PLCXD1, ZFP90, SERPINI1, PDCD10, PMEL, IL18, FAM170A, GOLM2, UBXN2B, P2RX6, MMAB,
CCNY, BRCA1, UBR2, CCL3, SKAP2, CTNNBIP1, MRPS9, CCDC120, SAA2, PDRG1, RBP1, PPP1R12B, GSTA4, NUPR1, DRC2, OR2T5, KIF1C-AS1, CEBPZOS, CCNYL1, KRTAP2-3, MAGEA3, ATP1A4, CNOT8, KRT37, RTP2,
N4BP2L2, PDE4DIP, ATMIN, CHRM5, AHCYL1, POLG2, SERPINB8, SULT2A1, CCDC136, PTN, ADAM15, RSPH9, DERL1, ADGRD2, SLC35B2, NABP1, COL10A1, UNC13D, ADGRE3, IL22, CSTF2, KIAA2012, TNFAIP6, UQCRH, CR2,
OR13C5, CIMAP3, GABRA1, EIF2AK1, NPTN, PABPC1L2A, CUL4B, MAN2A1, OR56A1, DCP2, NEK7, DACH2, CCL11, STRADB, EXOSC10, MSANTD3-TMEFF1, DDTL, AP2M1, REPS1, TNFAIP3, ALG1L2, CYFIP2, SCIN, HIF1A, PTRH1,
TRAT1, RNASEH2A, MPHOSPH10, MCEE, TMEM256, CEMIP2, B3GALT5, CD200, DRC11L, MIER1, DNAI4, IFNB1, ASS1, MTIF3, TM4SF1, TCEAL2, PABPC1, OR2M3, ZFHX3, KCNK4, JPH2, KRTAP7-1, MAMLD1, DEFB115, KBTBD3,
CLINT1, CHPF, TRUB1, COL5A2, PARPBP, NUP37, CKAP4, HNRNPA3, AOC1, ZNRF4, PMS2, AIMP2, OR2Y1, CSPP1, ALPK1, ANKS4B, LCE7A, CASP5, ZNF606-AS1, OR2V1, MYO1A, OPN1LW, TRMT61B, OR1L3, TSHB,
SLC7A8, KRTAP9-6, OR9G4, METTL25B, CHML, TRMT6, OLFML2A, PDIA2, RPL26L1, HOXB7, ANKS3, DNAAF8, CNOT1, FAM47B, ST3GAL3, CRYBB2, CD300E, OR5M10, LMTK2, GYPB, SUV39H1, WTAP, LMF2, TMEM117, GPR6,
NIPAL4, PPP1R13L, GPR82, GP9, XRCC1, SMIM23, CAMK2N1, CFAP68, ARHGAP28, SCLT1, PGPEP1L, LSM6, FAM219B, EPCIP, SPINK9, DESI2, SLN, ALOX5, CD99, LSM5, PRPS2, NR1H3, ZNF217, MYL10, GLYAT,
ASIC3, MSR1, SNRPD2, COX7B2, RAB42, PRIMPOL, ZNF7, NRSN2, SMIM30, CCDC24, MAMDC4, SF3B2, FAM156B, SMIM18, TBXA2R, RNASE12, IL12B, PZP, ZC3H15, PSMA4, CRB1, ARID3C, CPNE1, PIP5K1B, NPIPB3,
NPIPB4, PPRC1, ZNF341, ADGRD1, NEBL, NKIRAS2, LHFPL1, S100A13, GCC2, KRT73, MRPS30, MSH2, RHD, CNTN5, FMN2, FST, IL19, SELL, UBE2D3, CCM2L, MEI4, POU4F3, LIN9, EIF1B, KIAA0232,
CFAP61, RPS21, IGFLR1, KRT78, ATP2B3, ZNF433, LALBA, AOC2, GABRA2, PCDHGC3, KRT34, CCKBR, GALNT15, CLEC4M, SERTAD2, SBF1, PPIAL4E, TNFAIP8L2-SCNM1, CRACR2A, SOS2, PIPOX, YWHAB, GSTT2B, GGA2, BHMT,
ATP8A2, ETS1, AGER, RUNX3, HELQ, DET1, KCTD14, CEACAM18, VHLL, TTLL7, GBP7, DPY30, MYO1F, GRWD1, MTHFD2, PFN2, HNRNPA1L3, IL12RB2, TMEM252, SEMG2, NXPH1, DNAJC16, EIF3L, NOTCH2, GUF1,
TAMM41, CCDC42, GGT5, FER, NUTM2D, NUTM2B, NUTM2A, EFHC1, OR5M9, OS9, USP37, OR51I2, IL2RG, ST3GAL5, NLGN1, HIC1, RFPL4AL1, CNOT9, TMEM254, PIK3IP1, OGN, CADPS2, HDDC3, ASCL4, CHRNA4,
NELL2, TXLNB, TOE1, GOLGA6L2, THG1L, ANO1, PF4V1, MCCD1, ECSCR, RPS10-NUDT3, ZNF155, DCAF17, EIF5AL1, WDFY2, TMEM106C, GSG1, CT47C1, SEM1, OR10A7, ACCS, ZC3H11C, GH2, KDM4D, CWC15, RABGAP1,
NR1H4, HJV, SHOX, REEP3, GTSF1, RASD2, ZFP14, MBD3L2B, RHOXF2, AMY1C, TMEM37, WSCD1, STAM, UGT1A4, RBM33-DT, TMEM207, PTPRU, MYOF, SHCBP1, CYTIP, ARL17B, TNFSF13, CSE1L, INPP5B, FAM32A,
RLIM, UFD1, ITGA2B, ADGRG3, ANKRD30B, TNFRSF11B, SIRAL2, OR52E2, STAMBPL1, APPL2, F2RL3, DDB2, OR2J1, THAP10, CEP95, CRYGB, CENATAC, DHRS3, CC2D1B, OR10Q1, ENPP1, PLEKHO1, OR1E1, SLCO1B1, CCT2,
DHPS, ZKSCAN4, CCDC88C, CTSO, ING3, VPS13A, CCL20, IRF7, LIPH, CYB5R4, ZNF747, DUSP2, ZNF407, NHSL1, ADAMTS7, MIEF2, SLC26A11, DENND1C, OR4K3, NUMA1, HMOX1, SNX7, ZNF345, FBRSL1, SAPCD1,
RFPL3, YWHAZ, ROBO3, ZNF136, ARHGEF18, FNBP1L, PCDHGC5, APAF1, IKBIP, ANKK1, TDRD15, GPR174, TRERF1, OTOR, MAP3K13, DLC1, DCTN2, CCDC83, RBBP7, TCP11L2, ERAP2, CDC37L1, PCDHGA4, MAN2B1, WDR83,
CCL15, TFCP2L1, TEX53, MRPL24, ZFP28, GOLT1B, RECQL, BGN, SLC1A4, SUCLG2, LPP, F8A3, GAS2L2, ZNF44, GABRB1, GABRA4, RPS13, EREG, SRRM2, HORMAD1, CBX8, PRND, SYNDIG1, METTL17, ARSH,
C1QBP, PTK6, TEX29, DEPDC4, GNA13, VEGFB, MGAT5B, INPP5F, ZSCAN30, RAB22A, ETV3, NECTIN4, CLIP4, BPY2C, PIGS, NAGPA, PPP5C, TF, SNRNP25, SPDYC, CAMK2B, ASAP1, AP1G1, AIDA, COX17,
RFFL, AAMP, FBXO38, SNX3, GIMAP8, UBAC1, POU2F3, CHST4, UFM1, MYL4, OR2AP1, CSDE1, GNAT2, OR5V1, TMED9, ENTPD5, BBOF1, TMEM151B, PTGR3, HTR3E, CD22, SNAPC5, DAXX, FCN1, WDR24,
ANGPTL8, CCR5AS, DCTN3, GOLGA7B, RTCA, SEPTIN2, AP3M1, PER2, STX5, ANXA4, CEMP1, UPF2, SNRPA1, ZMAT5, SMCP, NTHL1, DAZAP2, TRIM25, FANCF, CRYGS, CABYR, MINDY4B, NKD2, APOH, PTCHD3,
RPL27, NR4A2, AHSP, CCDC68, ATP9B, ARHGDIB, EIF4G2, FZD6, RPUSD1, BTN3A3, GDF3, CAPN6, MS4A8, STIM1, CORIN, MMP12, PLEKHF1, AURKC, PDE10A, FAM90A26, CTSG, H3-3B, SGPP1, PSMB3, PCDH12
